microRNA set: GO0005244 voltage gated ion channel activity
Species: Homo sapiens
Database: miEAA, miRWalk GO mature

microRNAs (12):
- hsa-miR-106b-5p
- hsa-miR-107
- hsa-miR-122-5p
- hsa-miR-1227-3p
- hsa-miR-1260b
- hsa-miR-17-5p
- hsa-miR-21-5p
- hsa-miR-23b-3p
- hsa-miR-26b-5p
- hsa-miR-335-5p
- hsa-miR-7-5p
- hsa-miR-93-5p
